wdr33
Homo sapiens, Harmonizome dataset GeneRIF Biological Term Annotations

WD repeat domain 33. This gene encodes a member of the WD repeat protein family. WD repeats are minimally conserved regions of approximately 40 amino acids typically bracketed by gly-his and trp-asp (GH-WD), which may facilitate formation of heterotrimeric or multiprotein complexes. Members of this family are involved in a variety of cellular processes, including cell cycle progression, signal transduction, apoptosis, and gene regulation. This gene is highly expressed in testis and the protein is localized to the nucleus. This gene may play important roles in the mechanisms of cytodifferentiation and/or DNA recombination. Multiple alternatively spliced transcript variants encoding distinct isoforms have been found for this gene. [provided by RefSeq, Jul 2008] (NCBI Entrez Gene Database, 55339)

Set type: biological term
Association: gene-biological term associations from literature-supported statements describing functions of genes
Measurement: association by literature curation

Genes (2):
- CPSF4 (cleavage and polyadenylation specific factor 4)
- WDR33 (WD repeat domain 33)
